# immunodeficiency with hyper IgM type 5

Organism: Mus musculus
Source: Alliance of Genome Resources disease annotations
Evidence codes: IEA electronic annotation

A hyper IgM syndrome that is characterized by normal or increased serum IgM concentrations associated with low or absent serum IgG, IgA, and IgE concentrations, indicating a defect in the class-switch recombination (CSR) process that has material basis in homozygous or compound heterozygous mutation in the UNG gene on chromosome 12q23-q24.1.

Associated genes (1):
- Ung (uracil DNA glycosylase): implicated via orthology, IEA based on UNG (Hsa)

Identifier: DOID:0060759
Synonyms: HIGM5; HIGM5 syndrome; hyper IgM immunodeficiency syndrome type 5; hyper-IgM syndrome 5; hyper-IgM syndrome due to UNG deficiency; hyper-IgM syndrome due to uracil N-glycosylase
Parent terms: is a autosomal recessive disease; is a hyper IgM syndrome; is a Hypergammaglobulinemia
